# sequence-specific DNA binding

Organism: Saccharomyces cerevisiae S288C
Source: Gene Ontology annotations
Aspect: molecular function
Evidence codes: HDA high-throughput direct assay; IBA biological aspect of ancestor; IDA direct assay; IEA electronic annotation; IGI genetic interaction; IMP mutant phenotype; IPI physical interaction; NAS non-traceable author statement

Binding to DNA of a specific nucleotide composition, e.g. GC-rich DNA binding, or with a specific sequence motif or type of DNA e.g. promotor binding or rDNA binding.

Genes annotated directly (112):
- DAL82 (Dal82p): enables, IMP PMID:10702289; IDA PMID:8367295
- RFX1 (Rfx1p): enables, HDA PMID:19111667
- GCN4 (amino acid starvation-responsive transcription factor GCN4): enables, HDA PMID:19158363; IDA PMID:2204805; IDA PMID:2277632; IDA PMID:3290651; 3 more
- ERT1 (Ert1p): enables, HDA PMID:19111667; HDA PMID:19158363; IDA (has input PCK1) PMID:25123508; IDA (has input PDC1) PMID:25123508
- RSC30 (Rsc30p): enables, IDA (part of chromatin remodeling; occurs in RSC-type complex) PMID:32188943
- CSE4 (centromeric DNA-binding histone H3-like protein CSE4): enables, IDA PMID:16966420
- RDS2 (gluconeogenesis transcription factor RDS2): enables, HDA PMID:19111667
- STB5 (Stb5p): enables, HDA PMID:19111667; IBA
- RSF2 (Rsf2p): enables, HDA PMID:19111667
- YAP3 (Yap3p): enables, HDA PMID:19111667
- GZF3 (Gzf3p): enables, HDA PMID:19111667; IDA PMID:9171383; IEA
- MATALPHA2 (homeodomain mating type protein alpha2): enables, IDA PMID:3893743
- FHL1 (Fhl1p): enables, HDA PMID:19111667; HDA PMID:19158363; IEA; IBA
- STP4 (Stp4p): enables, HDA PMID:19111667
- UME6 (DNA-binding transcriptional regulator UME6): enables, HDA PMID:19111667; HDA PMID:19158363
- NRG2 (Nrg2p): enables, IDA PMID:20802496
- GAT4 (Gat4p): enables, HDA PMID:19158363; IEA
- ASG1 (Asg1p): enables, HDA PMID:19111667; HDA PMID:19158363
- STB4 (Stb4p): enables, HDA PMID:19111667
- SCC2 (cohesin-loading factor complex subunit SCC2): enables, IDA PMID:25173104
- SPT10 (Spt10p): enables, IDA PMID:16199888
- YOX1 (Yox1p): enables, HDA PMID:19158363
- NDT80 (transcription factor NDT80): enables, HDA PMID:19158363
- YPR196W (putative maltose-responsive transcription factor): enables, HDA PMID:19111667
- STP3 (Stp3p): enables, HDA PMID:19111667; IDA PMID:19111667
- CST6 (Cst6p): enables, IDA PMID:10825197; IDA PMID:27143390; IEA
- WAR1 (War1p): enables, IDA (has input PDR12) PMID:12588995
- FZF1 (Fzf1p): enables, HDA PMID:19111667
- TOG1 (Tog1p): enables, HDA PMID:19111667; IDA PMID:24998441; IBA
- XBP1 (Xbp1p): enables, HDA PMID:19158363
- RLM1 (Rlm1p): enables, IDA PMID:9121433
- YKL222C (uncharacterized protein): enables, HDA PMID:19158363
- SWI5 (DNA-binding transcription factor SWI5): enables, HDA PMID:19111667
- RDR1 (Rdr1p): enables, HDA PMID:19111667
- GAT3 (Gat3p): enables, IDA PMID:19111667; HDA PMID:19158363; IEA
- RPH1 (Rph1p): enables, HDA PMID:19111667; IDA PMID:21296759; IMP PMID:21296759; IEA
- LYS14 (Lys14p): enables, HDA PMID:19158363
- EDS1 (Eds1p): enables, HDA PMID:19111667
- EUC1 (Euc1p): enables, IDA PMID:31015336
- ARO80 (Aro80p): enables, HDA PMID:19158363
- MIG3 (Mig3p): enables, HDA PMID:19158363
- PPR1 (Ppr1p): enables, IDA PMID:7958913; IBA
- TEC1 (Tec1p): enables, HDA PMID:19111667
- PHD1 (Phd1p): enables, HDA PMID:19111667; HDA PMID:19158363; IBA
- GSM1 (Zn(II)2Cys6 transcription factor GSM1): enables, HDA PMID:19158363
- REB1 (DNA-binding protein REB1): enables, IDA PMID:2204808; IDA PMID:25479637; IDA PMID:27601258
- ADR1 (DNA-binding transcription factor ADR1): enables, HDA PMID:19111667
- TDA9 (Tda9p): enables, IDA PMID:16785442; HDA PMID:19111667; IDA PMID:19111667; HDA PMID:19158363
- SUM1 (Sum1p): enables, HDA PMID:19158363
- PHO2 (Pho2p): enables, HDA PMID:19111667
- PHO4 (phosphate-sensing transcription factor PHO4): enables, HDA PMID:19111667; HDA PMID:19158363; IDA (has input PHO5) PMID:2183025; IDA (has input PHO5) PMID:2664469
- DOT6 (Dot6p): enables, HDA PMID:19158363; IDA PMID:19158363
- DAL80 (Dal80p): enables, IDA PMID:8376332; IEA
- GAT1 (Gat1p): enables, IGI with GLN3 PMID:7568152; IEA
- YAP6 (Yap6p): enables, HDA PMID:19158363
- ECM22 (Ecm22p): enables, HDA PMID:19158363
- RFA1 (replication factor A subunit protein RFA1): enables, IDA PMID:7761422; IEA
- GLN3 (nitrogen-responsive transcriptional regulator GLN3): enables, HDA PMID:19111667; IEA
- SFL1 (Sfl1p): enables, IDA PMID:27336723; IEA
- MSN1 (Msn1p): enables, IDA PMID:20802496
- ABF1 (DNA-binding protein ABF1): enables, HDA PMID:19111667; IDA PMID:3275867; IDA PMID:7663308
- TEA1 (Tea1p): enables, HDA PMID:19111667
- RTG3 (Rtg3p): enables, HDA PMID:19158363
- SKN7 (kinase-regulated stress-responsive transcription factor SKN7): enables, HDA PMID:19111667; HDA PMID:19158363; IEA
- TOD6 (Tod6p): enables, HDA PMID:19158363; IDA PMID:19158363
- LEU3 (leucine-responsive transcriptional regulator LEU3): enables, HDA PMID:19111667
- SMP1 (Smp1p): enables, HDA PMID:19158363; IDA PMID:9121433
- IXR1 (DNA-binding transcription repressor IXR1): enables, IDA PMID:11115121; IDA PMID:19807692
- TYE7 (Tye7p): enables, HDA PMID:19158363
- ECM23 (Ecm23p): enables, HDA PMID:19111667; IDA PMID:19111667; IEA
- NHP6B (high-mobility group nucleosome-binding protein): enables, HDA PMID:19158363
- CMR3 (Cmr3p): enables, HDA PMID:19158363
- STB3 (Stb3p): enables, IDA PMID:17616518; HDA PMID:19158363
- OAF1 (oleate-activated transcription factor OAF1): enables, HDA PMID:19111667; HDA PMID:19158363
- ACE2 (DNA-binding transcription factor ACE2): enables, HDA PMID:19111667
- CUP9 (Cup9p): enables, HDA PMID:19158363
- RDS1 (Rds1p): enables, HDA PMID:19111667
- RFA2 (Rfa2p): enables, IDA PMID:7761422
- REI1 (Rei1p): enables, HDA PMID:19111667
- YAP7 (Yap7p): enables, IDA PMID:20802496
- RAP1 (DNA-binding transcription factor RAP1): enables, HDA PMID:19158363
- YRR1 (Yrr1p): enables, HDA PMID:19111667
- FKH2 (forkhead family transcription factor FKH2): enables, HDA PMID:19111667; IDA PMID:24504085; IEA
- PUL4 (Pul4p): enables, HDA PMID:19111667
- SCC4 (cohesin-loading factor complex subunit SCC4): enables, IDA PMID:25173104
- RSC3 (Rsc3p): enables, HDA PMID:19111667; HDA PMID:19158363
- AZF1 (Azf1p): enables, HDA PMID:19111667
- CIN5 (Cin5p): enables, HDA PMID:19111667; IDA PMID:20802496; IDA PMID:9372930
- MCM1 (transcription factor MCM1): enables, HDA PMID:19158363
- SWI4 (SBF complex DNA-binding subunit SWI4): enables, HDA PMID:19111667
- CHA4 (Cha4p): enables, HDA PMID:19111667
- USV1 (Usv1p): enables, HDA PMID:19111667; HDA PMID:19158363
- ACA1 (Aca1p): enables, IDA PMID:10825197; IEA
- SDD4 (Sdd4p): enables, HDA PMID:19111667
- ROX1 (Rox1p): enables, IDA PMID:10446242; IDA PMID:8413209
- SIP4 (Sip4p): enables, HDA PMID:19111667; IBA
- TBS1 (Tbs1p): enables, HDA PMID:19158363; IBA
- SUT2 (Sut2p): enables, HDA PMID:19158363
- RFA3 (Rfa3p): enables, IDA PMID:7761422
- MIG1 (transcription factor MIG1): enables, HDA PMID:19111667
- URC2 (Urc2p): enables, HDA PMID:19111667; HDA PMID:19158363
- CRZ1 (DNA-binding transcription factor CRZ1): enables, HDA PMID:19111667
- HAL9 (Hal9p): enables, HDA PMID:19158363; IBA
- HAP1 (Hap1p): enables, HDA PMID:19111667
- PUT3 (Put3p): enables, HDA PMID:19111667; HDA PMID:19158363
- MBP1 (transcription factor MBP1): enables, HDA PMID:19158363
- MAL63: enables, HDA PMID:19111667
- HSF1 (stress-responsive transcription factor HSF1): enables, HDA PMID:19111667; IDA (occurs at SO:0001850) PMID:3044612; IEA
- FKH1 (forkhead family transcription factor FKH1): enables, HDA PMID:19158363; IDA PMID:24504085; IEA
- YLL054C (uncharacterized protein): enables, HDA PMID:19111667
- YGR067C (uncharacterized protein): enables, HDA PMID:19111667; HDA PMID:19158363
- HCM1 (Hcm1p): enables, HDA PMID:19111667; IEA

Genes annotated directly: enables, IEA (10):
ASH1, GAT2, GIS1, HAP3, HMS2, MGA1, PIM1, SKO1, SRD1, TBF1

Genes annotated directly: enables, IBA (6):
ROF1, YLR278C, CAT8, MIT1, SOK2, PDR1

Complexes and other annotated entities (4):
- RAP1-GCR1 transcription activation complex: enables, IDA PMID:8508768
- PIP2-OAF1 transcription factor complex: enables, IDA PMID:12748191
- RAP1-GCR1-GCR2 transcription activation complex: enables, NAS PMID:11333224
- General transcription factor TFIIIB complex: enables, IPI PMID:1458536

Further genes annotated to more specific terms (182):
PAH1 HTZ1 RRN11 ESL2 EBS1 POL5 HSP60 CBF1 RRM3 ORC2 NSI1 FPT1 MRE11 ORC4 RPN4 SNF6 CDC6 TEL1 ADK1 UPC2 ARG80 ZAP1 XRS2 TOA1 MAC1
SEF1 RME1 CDC13 CEP3 MCM7 MIG2 DBF4 RAD53 MSN2 TFC4 MCM4 MED4 SRB5 INO2 CYC8 HAA1 TAF2 STN1 MET28 POL1 BRE2 HAP2 EST1 YHP1 TFC8
TFC7 BMH2 PDR8 MCM10 ISW1 MOT3 PDC2 NET1 RAD50 COM2 HRQ1 RRN5 UAF30 TOF2 RRN3 GAL4 RGM1 GCR1 PZF1 MET31 SRL3 RIF1 ORC1 TAH11 ZNF1
HMRA2 IMP4 PIP2 STP2 CHD1 NSR1 CBF2 PDR3 CNN1 ORC5 ESL1 AFT1 UGA3 SPT4 NPL3 MSN4 CDC5 TFC6 RIF2 SWI1 TFC1 LAP3 CDC53 THI2 DNA2
BMH1 SEN1 CAM1 WIP1 BDP1 MCM5 SLD2 SPT15 RGT1 YKU80 SKP1 MCM2 MCM3 RRN6 SWI6 ORC3 TEN1 TOS8 CLF1 NDJ1 DST1 FAP1 FOB1 HMLALPHA2 ADE12
SUA5 BRE1 POG1 YAP1 DIA2 TOA2 BAS1 PIF1 EST2 INO4 BDF1 ORC6 MET32 ARR1 NRG1 ADF1 MIF2 STM1 CSM2 RPO41 YKU70 EST3 TEL2 YAP5 SIR3
CDC45 SIF2 WHI5 BRF1 TFC3 SIR2 RRN10 CAD1 MLH3 YAR1 BDF2 HAP5 STP1 FLO8 MED8 SNF2 RRN7 HMS1 GBP2 TRI1 AFT2 MCM6 NCB2 SSN8 ISW2
BUR6 VHR1 MET4 CUP2 PGD1 HOT1 SRB4

Identifier: GO:0043565
Synonyms: sequence specific DNA binding
Parent terms: is a DNA binding
Child terms with annotated genes: telomeric repeat DNA binding (32); sequence-specific single stranded DNA binding (11); sequence-specific double-stranded DNA binding (235)
